Disease: Swyer Syndrome
Species: Homo sapiens
Database: DisGeNET, all sources
UMLS: C2936694
Class: Disease or Syndrome

Score 0.3 or more (7):
- SRY (sex determining region Y)
- SOX9 (SRY-box transcription factor 9)
- DMRT1 (doublesex and mab-3 related transcription factor 1)
- NR5A1 (nuclear receptor subfamily 5 group A member 1)
- MAP3K1 (mitogen-activated protein kinase kinase kinase 1)
- WT1 (WT1 transcription factor)
- CBX2 (chromobox 2)

Score below 0.1, mostly text-mined (10):
DHH PGD TSPY1 ZFY DDX3Y MAMLD1 FTHL17 PPP2R3C TSPY3 TSPY10
